Structure: ciliary epithelium
Species: Mus musculus
Database: Alliance of Genome Resources curated wild-type expression
Identifier: EMAPA:35239
Parent terms: is a eye epithelium; part of ciliary body
Aspect: anatomical structure

Genes expressed here (20):
- Adamts10 (ADAM metallopeptidase with thrombospondin type 1 motif 10): (TS28, knock-in reporter) PMID:30201140
- Atp6v0a4 (ATPase, H+ transporting, lysosomal V0 subunit A4): (TS28, immunohistochemistry) PMID:20711468
- Atp6v1b1 (ATPase, H+ transporting, lysosomal V1 subunit B1): (TS28, immunohistochemistry) PMID:20711468
- C1qtnf5 (C1q and tumor necrosis factor related protein 5): (TS28, RNA in situ) PMID:17122142; (TS28, immunohistochemistry) PMID:17122142
- Cdh2 (cadherin 2): (TS28, immunohistochemistry) PMID:17064680; (TS28, RNA in situ) PMID:12126948
- Cdh3 (cadherin 3): (TS28, RNA in situ) PMID:12126948
- Col9a1 (collagen, type IX, alpha 1): (TS28, RNA in situ) PMID:11527931
- Cyp1b1 (cytochrome P450, family 1, subfamily b, polypeptide 1): (TS28, immunohistochemistry) PMID:17325023
- Dapl1 (death associated protein-like 1): (TS28, immunohistochemistry) PMID:15920738
- Gpsm2 (G-protein signalling modulator 2 (AGS3-like, C. elegans)): (TS28, immunohistochemistry) PMID:19122831; (TS28, RNA in situ) PMID:19122831
- Kdr (kinase insert domain protein receptor): (TS28, immunohistochemistry) PMID:23081980
- Ltbp2 (latent transforming growth factor beta binding protein 2): (TS28, immunohistochemistry) PMID:19361779
- Myoc (myocilin): (TS28, immunohistochemistry) PMID:14749932
- Optc (opticin): (TS28, RNA in situ) PMID:11527931
- Palmd (palmdelphin): (TS28, RNA in situ) PMID:16765103
- Pde2a (phosphodiesterase 2A, cGMP-stimulated): (TS28, immunohistochemistry) PMID:19506089
- Prelp (proline arginine-rich end leucine-rich repeat): (TS28, RNA in situ) PMID:11527931
- Slc3a2 (solute carrier family 3 (activators of dibasic and neutral amino acid transport), member 2): (TS28, immunohistochemistry) PMID:31396687
- Slc7a11 (solute carrier family 7 (cationic amino acid transporter, y+ system), member 11): (TS28, immunohistochemistry) PMID:31396687
- Vegfa (vascular endothelial growth factor A): (TS28, knock-in reporter) PMID:23081980
